# Adenocarcinoma of pancreas

Organism: Homo sapiens
Source: Enrichr library DisGeNET
Set type: genes associated with a disease
Resource: https://www.disgenet.org

Genes (353):
ABCC1, ABCC2, ABCC4, ABCC5, ABCG2, ACKR3, ACTB, ADM, AGPAT2, AHSA1, AIFM1, AIMP2, AIR, AKR1B10, AKT1, ALCAM, ALDH1A1, ALDH1B1, ANIB1, ANXA2, APC, APP, ARTN, BCL2, BHLHE22,
BMP1, BRAF, BRCA1, BRCA2, BSG, CA2, CADM1, CALCRL, CAT, CBX7, CCK, CCKBR, CCL14, CCL21, CCN5, CCND1, CCND2, CCR5, CCR7, CD40, CD44, CD82, CDC42, CDC7, CDKN1A,
CDKN2A, CDKN2B, CDX2, CEACAM1, CEACAM4, CEACAM5, CEACAM6, CFTR, CHD5, CIITA, CNR1, CNR2, CRK, CSF2, CTNNB1, CTRC, CUBN, CX3CL1, CX3CR1, CXCL8, CXCR4, CYP1A1, CYP1A2, DCC, DCLK1,
DKK1, DYRK1B, EEF1B2P2, EFEMP1, EGFR, EIF3F, EPHA4, EPHA8, EPHB2, EPO, ERBB2, ERBB3, ERCC4, ETS1, EYA2, EZH2, F2R, F2RL1, F2RL3, F3, FBXW7, FGF1, FGF13, FGF2, FGFBP1,
FGFR1, FGFR4, FKBP5, FOXP3, FUT4, GAPDH, GAST, GATA6, GER, GIPC1, GLI1, GNAS, GNMT, GORASP1, GRAP2, GSTM1, GSTT1, HDAC1, HDAC2, HDAC7, HFE, HIF1A, HLA-DQB1, HLA-G, HMGA1,
HMMR, HNF1A, HOXB7, HPSE, HRAS, HSR, ICAM1, ID1, IFNA1, IFNA13, IGF1, IGF1R, IL1A, IL1B, IL1RAP, IL2RA, IL33, IL33R, IL6, ILK, IRS2, ISG20, JTB, KDR, KISS1,
KL, KLF10, KLHL1, KRAS, KRT20, L1CAM, LAMC2, LCN2, LEPQTL1, LGALS4, LILRB2, LINC-ROR, LINC01194, LSP1, LTB4R2, LUM, MAP2K2, MAP2K7, MAP3K1, MAPK1, MAPK14, MARK2, MDM2, MDM4, MECP2,
MED12, MEN1, MIA, MIA2, MIR100, MIR148A, MIR155, MIR203A, MIR206, MIR21, MIR210, MIR27A, MIR301A, MIR372, MIR375, MMP7, MMP9, MMRN1, MPO, MRC1, MSH3, MSLN, MT-CO2, MTAP, MUC1,
MUC16, MUC4, MUC7, MXI1, MYCN, NAMPT, NAPSA, NAT1, NBR1, NCOA3, NFKB1, NLRP2, NOX4, NQO1, NR1I2, NR2F2, NR4A1, NRP1, NRP2, NSD3, NTF3, NTS, ODC1, ORAI1, PALB2,
PALLD, PAWR, PCP2, PDGFA, PDHX, PDX1, PEBP1, PENK, PFN1, PIK3CA, PIK3CB, PIK3CD, PIK3CG, PIM3, PIWIL1, PKM, PLAT, PLAU, PLG, PLK1, PLPP5, PNP, POLDIP2, POLE, POTEF,
PPIA, PRKAA1, PRKAA2, PRKAB1, PRKD1, PRSS1, PSCA, PTGS2, PTHLH, PTK2, PTPRT, PTPRU, PWAR1, PWAR4, QSOX1, RAD51, RBM39, RECQL, REG3A, RELA, RET, RGS19, RHOC, RIOK3, RITA1,
RNF19A, RNF43, RREB1, RRM2, RXRA, S100A4, SAI1, SARNP, SBF2, SCTR, SDC1, SDC2, SEL1L, SERPINE1, SERPINF1, SETD2, SF3B2, SHH, SIRT1, SLC12A9, SLC28A1, SLC28A3, SLC29A1, SLC39A3, SLC39A4,
SLC52A2, SLC5A8, SLCO4A1, SMAD4, SMAGP, SMARCA2, SMARCA4, SP1, SPAG1, SPG7, SPINK1, SPP1, SPRY2, SQSTM1, SRC, SSTR2, ST3GAL3, ST3GAL4, STIM1, STK11, STS, SYCE1L, SYT1, TAT, TERT,
TFPI2, TGFB1, TGFBR2, THBS1, THEM4, THOC1, TJP2, TLR4, TMED1, TNFRSF6B, TP53, TPT1, TPX2, TRPM7, TRPM8, TTR, TULP3, U2AF1, UCP2, UGT1A7, VEGFA, WNK1, WNT5A, XRCC1, XRCC3,
YTHDC2, ZEB1, ZNF331
